# PMC2361340__F5

Organism: Homo sapiens
Source: Harmonizome dataset PFOCR Pathway Figure Associations 2024
Set type: pathway
Association: protein-pathway associations extracted from figures in published literature
Measurement: association by literature curation

Differential targets of copy number-induced expression changes in key biochemical pathways between SCLC and NSCLC (Pathway Figure Optical Character Recognition, )

Genes (22):
CDK2, CDK4, CDKN2A, DSCAM, E2F2, EGFR, HMGB1, HSPH1, ID2, ING1, JUNB, KNTC1, KRAS, MAP3K4, MAPK9, MYC, NLK, SMAD4, SOX11, STMN1, TCF4, TIAM1

Study: PMC2361340
Link: https://pfocr.wikipathways.org/figures/PMC2361340__F5.html
